Gene set: EGFR/ERBB2 -> HIF1A Signaling
Species: Homo sapiens
Database: Enrichr library Elsevier Pathway Collection
Set type: genes taking part in a curated pathway
Resource: http://www.transgene.ru/disease-pathways/

Genes (32):
NRG3, EREG, RHEB, GAB1, EGF, HBEGF, RAF1, PDPK1, TSC1, PLCG1, SRC, BTC, GRB2, VAV1, RASGRP1, MAP2K2, MAPK1, SHC1, HIF1A, TGFA, SOS1, RASGRF1, MTOR, AKT1, NRG1,
ITK, ITPR1, TSC2, MAP2K1, EGFR, AREG, ERBB2
